Set: TASK1
Species: Homo sapiens
Database: Harmonizome dataset DepMap CRISPR Gene Dependency
Description: cell line derived from -666 (Catalogue of Somatic Mutations In Cancer)
Link: https://depmap.org/portal/cell_line/ACH-001670
Set type: cell line
Association: gene-cell line associations by sensitivity of cell line to gene knockdown
Measurement: relative cell proliferation

Genes (609):
NABP1, EREG, IL24, ALDH1L1, CFAP92, CXCL3, IL6, LAYN, TOM1, HPS6, ZXDC, ABCG4, ABCC11, EME1, DEAF1, ZNF283, INSR, TRPM4, SKAP1, GABRA1, TLCD3A, CRAT, PNMA1, C2CD4A, POLDIP3,
RAP2B, BCL2L2, BPIFB4, C14orf93, TMEM134, HOATZ, SHISA4, VMAC, FTSJ1, OGG1, ZNF227, PLSCR4, SSTR4, NOS1, CDKL2, BTBD2, C1QL2, KDM4B, TMC7, WNT11, ECHDC2, GRIN2D, ARX, PPP2R5B, BMP3,
TRIM8, GALNT13, SOWAHB, NMB, LETMD1, USP14, ZNRF4, SNX4, TSHZ3, GRIK4, ASB16, SPPL2C, THAP3, RHO, LRP2, PCDH19, TMEM150A, SLC5A9, FLI1, HERC3, SYT12, PAXX, ACKR4, HACD2, MMP2,
HNMT, PRDM8, BAD, ERICH6, VPS13C, CYTIP, STAG1, RHOBTB3, OTX2, JCAD, CCDC85B, TRIM14, PITPNM3, CDS1, COBL, NBN, ANKRD24, KIF2B, MTHFS, SHKBP1, IL27, DPP8, SPMAP2L, MOSMO, TEX38,
IGIP, SHB, FIGLA, P2RY14, FUCA1, IDH3B, WDR5B, GRM4, OR1N2, PGAP3, HEY2, PRKAR2B, ANKRD35, UROC1, ATRAID, RABAC1, C12orf60, ADGRF1, IGF2R, RASIP1, CDH11, PODXL2, CES2, CALCB, TPBGL,
BHMT2, THAP6, RIOX2, EMILIN1, HTRA1, SNX27, SEC14L6, GIGYF1, FAM177B, MAST4, SLC7A9, IL10RB, PRSS22, RNASE2, KAT14, LHX6, ABHD17C, SLC51B, HOXD11, MCRIP2, SNX32, SERINC2, PRDM9, C14orf119, CXCL8,
IL6R, GALNT6, UCN, CSTF2, WNT5A, CBR1, HES3, TMEM102, FOXL2, TLCD5, TMEM108, ZNF366, RUSF1, SLC38A5, METTL2B, CARNS1, AURKC, MINDY1, TXNDC11, CCDC185, EIF2AK4, KRTAP27-1, HPSE, MUS81, RGS6,
TNPO2, ANKZF1, ARHGEF18, RASD2, C2CD4D, ATP6V1B1, GSTM1, DNAJB13, C16orf86, SEMA5B, PACS1, OR6K2, CPT1A, FAM186B, ZNF326, FBXL16, SSBP2, KCTD14, GNG5, DPH5, FAABTP, B3GNT6, YTHDF1, RAB3B, PLXNA1,
PLEKHH3, SCN4B, MDC1, UBXN2B, PPL, FBXO10, CRYBA4, CEACAM19, ALCAM, CFAP57, B3GNT1, EPS8L1, MPP7, CHCHD6, CYP26A1, C20orf141, RAB13, C1orf226, METTL23, ERN2, FOLH1, GFPT2, FUNDC1, HECTD3, SHROOM3,
MYO5B, OR2AP1, PCDHGA4, KRT25, ZNF135, ZBTB8B, NMBR, TBX10, SCAND1, ZRANB3, DTNBP1, ADGRG3, CITED2, OR4K17, MYOM3, CBLN4, APPBP2, CPNE1, WDFY4, AMFR, RUNX3, MEX3D, AMACR, P3H4, ACP2,
DMTF1, OTOP2, TSGA13, RIMBP3, DESI1, CLN6, SCAI, ALDH18A1, PHF23, SZT2, MAP1LC3A, PRR5L, PRR14L, SND1, OR2F2, RNASE10, KCNA7, COXFA4L2, FLOT1, CDCA7, ITGA10, CCN4, LGALS7B, IGF2BP1, DAAM2,
FOXL2NB, PLAAT4, DPF1, GPBP1L1, MX2, AAMDC, REV1, ADCY5, CEMIP, TMEM132B, RPH3AL, ACTR5, LUC7L2, TMEM179B, APOE, RNF207, LNPK, PDZK1, ITGB2, MEGF10, SLC35D2, NOX4, CDO1, KRTDAP, KCNH7,
OTUD6B, GSPT2, NRXN2, ZDHHC24, RNF166, CEP250, ZNF524, ZIC5, KLC3, LRP5, CLRN2, TIMM17B, DSE, NFATC3, ZNF236, SKI, ASNS, TROAP, TMEM218, GPRC5B, RETREG3, P2RY1, DPY19L2, PIK3CB, LHFPL6,
ASB14, CRH, SFXN5, OVGP1, TFPT, SLC30A1, SLC22A9, RBFOX2, CAVIN2, CD1E, CHRNA4, ANGPTL6, XYLB, TBX5, GABARAP, TRAF7, UBE2J2, MS4A15, CDC42SE1, NTN3, DPH2, H1-8, PHF20L1, RBM38, ZNF554,
SGIP1, S100A8, NPB, RABEPK, CEBPE, ECM1, EID2, PMM1, FKBP3, KLF17, PCDHA9, ARGFX, CKAP4, RHBDL1, CHTOP, ART3, TAOK3, LRFN5, ROBO2, EMC2, ATP7A, RCN2, OR4C3, SLC35E1, KDELR1,
RAB33B, BNC1, NIPAL3, METTL15, SELENOH, SLX9, PBX2, BAIAP2L2, TSLIG3C, SPOCK1, FAM124B, NIPSNAP3A, CBLL1, OSM, PCDHGB2, POLD4, TMEM209, TSPYL5, XRCC1, RP1, EBPL, PTRH2, SEPTIN3, DYNLT1, MAP7D1,
RMND5A, MSH3, HDGFL2, HPS4, CYP2R1, FCRL3, SRL, RASGRF2, SIGLEC11, DYRK4, KLHL33, TMEM185A, SEPTIN6, SCAF4, BRMS1, NAT8, DNAAF2, KY, ZNF83, IGSF3, RAB4B, IZUMO4, LAIR2, DCP2, FEZ2,
CCDC9, FOXN3, ART1, OR2W3, CTSW, MTHFD2, PLD3, RAC3, MPP2, RTP4, ADAMTS13, SGK2, KRTAP6-1, DIRAS1, HACL1, TATDN2, GAB4, RBP1, NXPH2, FCHSD1, LRRC26, MTFR1, CFAP418, NEK11, UPB1,
PLEKHM3, STK24, RIBC1, IHH, BPNT1, DDX19A, CHKA, ZNF622, ATP1B3, PYCARD, PLEKHB1, TIMM10B, LHFPL1, TNC, CDH17, ATMIN, CD4, APBB3, RAB43, GDPD4, CDK5RAP2, DKK2, OGA, YTHDF2, MBD1,
TET2, YPEL4, PIK3C2G, SOAT2, NAF1, IFT172, TMA7, ASTE1, MPG, SMG8, FAHD1, MRAS, TSPAN11, ZNF18, TUBAL3, XPNPEP3, NUP42, POF1B, PIAS4, MIPEP, ALKBH6, SCN8A, CD86, CCDC97, BHLHE22,
RAI14, GGH, AQP5, MAD1L1, CCNYL1, ATCAY, HNRNPA2B1, VTI1B, RERGL, ALDH3A1, ARMC5, ADAM12, KDM3A, OR4F15, IGFBP4, S100Z, EDN2, CLDN12, B9D1, HLA-DQA1, PC, ZNF24, GSTM3, UBL4B, ENOX1,
FBP1, DUS1L, SELENOM, UQCC3, MTTP, VAMP4, PPP2R2B, MINDY2, SRRM2, LAMA4, MORC2, NOA1, SCUBE1, OR6B3, OR6N2, CHST2, GLI2, LRRC14B, TMSB4X, CBLN3, ZNF658, SH3GL3, ZNF438, GPRIN3, MAG,
THOC6, FIS1, CNIH4, SLC41A3, PAFAH1B3, DGKH, CNPY2, TGM5, SMPD4, PIGO, TPRA1, PSME2, TDG, LRRC1, CES4A, PLEC, CDCP2, CELF5, ABHD10, BDNF, WAPL, SHF, SH2D7, LRRC73, PGBDF,
DFFB, PRPS1L1, ZSWIM5, ERCC1, ZNF121, OR5B21, SLCO4A1, SCARF1, PRR22, EGLN2, TCEANC2, NKX1-2, GP9, GRK7, ANKRD2, APOL5, TLR1, TRPM6, TCHHL1, GCN1, KBTBD12, GALK1, RILPL2, HOXC8, ANXA4,
UBE4B, NCLN, CCN6, CTSE, ACSL3, GSC, BLOC1S4, CELF4, TNRC6C
